respiratory papillomatosis
Homo sapiens, Harmonizome dataset GAD Gene-Disease Associations

disease cluster belonging to disease group infection (Genetic Association Database)

Set type: disease
Association: gene-disease associations curated from genetic association studies
Measurement: genetic association by data aggregation from genome-wide association and other genetic association studies

Genes (21):
HLA-DQB1 KIR2DL5A KIR2DS4 KIR3DL3 KIR2DS3 KIR3DL1 KIR2DP1 HLA-B KIR3DP1 KIR2DL3 KIR2DS2 HLA-C HLA-A KIR3DS1 KIR2DS1 KIR2DL4 KIR2DL2 HLA-DRB1 KIR3DL2 KIR2DL1 KIR2DS5
